Organism: Homo sapiens
Source: miEAA, NPInter mature

microRNAs (24):
hsa-miR-3170, hsa-miR-20a-3p, hsa-miR-3151-5p, hsa-miR-208b-3p, hsa-miR-1537-3p, hsa-miR-608, hsa-miR-576-3p, hsa-miR-2053, hsa-miR-578, hsa-miR-568, hsa-miR-92a-2-5p, hsa-miR-499a-3p, hsa-miR-491-3p, hsa-miR-99b-3p, hsa-miR-124-3p, hsa-miR-99a-3p, hsa-miR-324-3p, hsa-miR-342-3p, hsa-miR-208a-3p, hsa-miR-1256, hsa-miR-517b-3p, hsa-miR-641, hsa-miR-100-3p, hsa-miR-609

microRNA set: FZD8
